Disease: D-2-hydroxyglutaric aciduria 2
Species: Caenorhabditis elegans
Database: Alliance of Genome Resources disease annotations
Description: A D-2-hydroxyglutaric aciduria that has material basis in heterozygous mutation in IDH2 on 15q26.1.
Identifier: DOID:0111352
Synonyms: D2HGA2; IDH2-RELATED CONDITION
Parent terms: is a D-2-hydroxyglutaric aciduria; is a autosomal dominant disease
Evidence codes: IEA electronic annotation

Associated genes (1):
- idh-2 (Isocitrate dehydrogenase): implicated via orthology, IEA based on IDH2 (Hsa)
